# combined oxidative phosphorylation deficiency 50

Organism: Homo sapiens
Source: Alliance of Genome Resources disease annotations
Evidence codes: IAGP association of genotype and phenotype

A combined oxidative phosphorylation deficiency that has material basis in homozygous or compound heterozygous mutation in the MRPS25 gene on chromosome 3p25.1.

Associated genes (1):
- MRPS25 (mitochondrial ribosomal protein S25): implicated, IAGP

Identifier: DOID:0112111
Synonyms: COXPD50
Parent terms: is a autosomal recessive disease; is a combined oxidative phosphorylation deficiency
